Relations of Homo sapiens SVBP in MSigDB transcription factor motif sets, through Pathway Commons

SVBP has its expression controlled by E4F1; MAZ; MIF; NKX2-1; NR1H4; PAX8; SREBF1; TFAP2A; TFAP2C.